Organism: Homo sapiens
Source: miEAA, miRPathDB GO Biological process mature

microRNAs (3):
hsa-miR-17-5p, hsa-miR-18a-5p, hsa-miR-3939

microRNA set: entrainment of circadian clock
